# GOBP_GLYCERALDEHYDE_3_PHOSPHATE_METABOLIC_PROCESS

Organism: Mus musculus
Source: MSigDB 2026.2.Mm, GO biological process

glyceraldehyde-3-phosphate metabolic process

Members (17):
Eno1, Gapdh, Gpd1, Mdh1, Mdh2, Pck1, Pcx, Pgam1, Pgk1, Rpe, Rpia, Shpk, Slc25a10, Taldo1, Tkt, Tktl2, Tpi1

Exact source: GO:0019682
